enfortumab vedotin
Homo sapiens, DrugCentral

Targets (10):
- NECTIN4 (nectin cell adhesion molecule 4): binding agent; mechanism of action; pKi 10.24; tumour-associated antigen
- TUBB (tubulin beta class I): binding agent; mechanism of action; tumour-associated antigen
- TUBB1 (tubulin beta 1 class VI): binding agent; mechanism of action; tumour-associated antigen
- TUBB2A (tubulin beta 2A class IIa): binding agent; mechanism of action; tumour-associated antigen
- TUBB2B (tubulin beta 2B class IIb): binding agent; mechanism of action; tumour-associated antigen
- TUBB3 (tubulin beta 3 class III): binding agent; mechanism of action; tumour-associated antigen
- TUBB4A (tubulin beta 4A class IVa): binding agent; mechanism of action; tumour-associated antigen
- TUBB4B (tubulin beta 4B class IVb): binding agent; mechanism of action; tumour-associated antigen
- TUBB6 (tubulin beta 6 class V): binding agent; mechanism of action; tumour-associated antigen
- TUBB8 (tubulin beta 8 class VIII): binding agent; mechanism of action; tumour-associated antigen
